# calcium channel regulator activity

Organism: Danio rerio
Source: Gene Ontology annotations
Aspect: molecular function
Evidence codes: IBA biological aspect of ancestor; IDA direct assay; IEA electronic annotation

Modulates the activity of a calcium channel.

Genes annotated directly (5):
- rrad (Ras-related associated with diabetes): enables, IDA PMID:24992013; IBA
- stim1a (stromal interaction molecule 1a): enables, IEA; IBA
- stim1b (stromal interaction molecule 1b): enables, IEA
- stim2a (tromal interaction molecule 2a): enables, IEA
- stim2b (stromal interaction molecule 2b): enables, IEA

Genes annotated directly: enables, IBA (9):
- cabp1a (calcium binding protein 1a)
- cabp2a (calcium binding protein 2a)
- cabp2b (calcium binding protein 2b)
- cabp4 (calcium binding protein 4)
- cabp5a (calcium binding protein 5a)
- cacng1b (calcium voltage-gated channel auxiliary subunit gamma 1b)
- cacng6b (calcium voltage-gated channel auxiliary subunit gamma 6b)
- stac (SH3 and cysteine rich domain)
- stac3 (SH3 and cysteine rich domain 3)

Further genes annotated to more specific terms (2):
slc30a1b, slc30a1a

Identifier: GO:0005246
Parent terms: is a ion channel regulator activity
Child terms with annotated genes: calcium channel inhibitor activity (2)
